PMC6668037-NIHMS1530019-supplement-3.xlsx-AR Differential binding-Gene Name AR
Homo sapiens, Enrichr library Rummagene transcription factors

Study: PMC6668037
Set type: gene sets mined from supplementary tables of open-access papers
Resource: https://rummagene.com/

Genes (96):
- SLITRK1 (SLIT and NTRK like family member 1)
- TBC1D20 (TBC1 domain family member 20)
- INPP5A (inositol polyphosphate-5-phosphatase A)
- LHFPL4 (LHFPL tetraspan subfamily member 4)
- NAGLU (N-acetyl-alpha-glucosaminidase)
- MYL11 (myosin light chain 11)
- VSTM2A (V-set and transmembrane domain containing 2A)
- TAF6 (TATA-box binding protein associated factor 6)
- PLXNA4 (plexin A4)
- FHIT (fragile histidine triad diadenosine triphosphatase)
- ASAP2 (ArfGAP with SH3 domain, ankyrin repeat and PH domain 2)
- MCTS1 (MCTS1 re-initiation and release factor)
- OPCML (opioid binding protein/cell adhesion molecule like)
- COPS6 (COP9 signalosome subunit 6)
- CSNK1G1 (casein kinase 1 gamma 1)
- SLC7A1 (solute carrier family 7 member 1)
- TTC5 (tetratricopeptide repeat domain 5)
- MAPRE2 (microtubule associated protein RP/EB family member 2)
- LAMTOR5 (late endosomal/lysosomal adaptor, MAPK and MTOR activator 5)
- ATP5F1A (ATP synthase F1 subunit alpha)
- HSD17B1 (hydroxysteroid 17-beta dehydrogenase 1)
- CEP89 (centrosomal protein 89)
- SEPTIN1 (septin 1)
- S100A11 (S100 calcium binding protein A11)
- DHH (desert hedgehog signaling molecule)
- IQSEC3 (IQ motif and Sec7 domain ArfGEF 3)
- FRMPD4 (FERM and PDZ domain containing 4)
- CHCHD6 (coiled-coil-helix-coiled-coil-helix domain containing 6)
- PDE8A (phosphodiesterase 8A)
- AP4M1 (adaptor related protein complex 4 subunit mu 1)
- KCTD13 (potassium channel tetramerization domain containing 13)
- UBXN2B (UBX domain protein 2B)
- THRB (thyroid hormone receptor beta)
- DHRS4L2 (dehydrogenase/reductase 4 like 2)
- PI15 (peptidase inhibitor 15)
- MCM7 (minichromosome maintenance complex component 7)
- RNASEH2B (ribonuclease H2 subunit B)
- MCF2L (MCF.2 cell line derived transforming sequence like)
- MAB21L3 (mab-21 like 3)
- PCOLCE2 (procollagen C-endopeptidase enhancer 2)
- HPDL (4-hydroxyphenylpyruvate dioxygenase like)
- FARP1 (FERM, ARH/RhoGEF and pleckstrin domain protein 1)
- GLP1R (glucagon like peptide 1 receptor)
- PATJ (PATJ crumbs cell polarity complex component)
- MUTYH (mutY DNA glycosylase)
- ABCC10 (ATP binding cassette subfamily C member 10)
- ASTN2 (astrotactin 2)
- ADGRL1 (adhesion G protein-coupled receptor L1)
- CAMK2N1 (calcium/calmodulin dependent protein kinase II inhibitor 1)
- NKIRAS1 (NFKB inhibitor interacting Ras like 1)
- TBC1D10B (TBC1 domain family member 10B)
- EDIL3 (EGF like and discoidin domains 3)
- NR5A2 (nuclear receptor subfamily 5 group A member 2)
- C1GALT1C1 (C1GALT1 specific chaperone 1)
- CCNL2 (cyclin L2)
- SLC7A9 (solute carrier family 7 member 9)
- SLC6A5 (solute carrier family 6 member 5)
- CRMP1 (collapsin response mediator protein 1)
- RTEL1 (regulator of telomere elongation helicase 1)
- MRPL20 (mitochondrial ribosomal protein L20)
- LMNB1 (lamin B1)
- HAUS1 (HAUS augmin like complex subunit 1)
- EIF4E3 (eukaryotic translation initiation factor 4E family member 3)
- NOVA2 (NOVA alternative splicing regulator 2)
- SFXN1 (sideroflexin 1)
- RBCK1 (RANBP2-type and C3HC4-type zinc finger containing 1)
- KPNA4 (karyopherin subunit alpha 4)
- COASY (Coenzyme A synthase)
- DHRS4 (dehydrogenase/reductase 4)
- TIAM2 (TIAM Rac1 associated GEF 2)
- DOCK9 (dedicator of cytokinesis 9)
- STMN3 (stathmin 3)
- KDM3A (lysine demethylase 3A)
- TRIM68 (tripartite motif containing 68)
- SEZ6L2 (seizure related 6 homolog like 2)
- BTBD9 (BTB domain containing 9)
- GRAMD1A (GRAM domain containing 1A)
- PDGFRL (platelet derived growth factor receptor like)
- RPL15 (ribosomal protein L15)
- CORO2B (coronin 2B)
- HECTD2 (HECT domain E3 ubiquitin protein ligase 2)
- ASPHD1 (aspartate beta-hydroxylase domain containing 1)
- GDAP1 (ganglioside induced differentiation associated protein 1)
- CCNB1IP1 (cyclin B1 interacting protein 1)
- LMBR1L (limb development membrane protein 1 like)
- NKX6-2 (NK6 homeobox 2)
- PRKCH (protein kinase C eta)
- MTUS1 (microtubule associated scaffold protein 1)
- EFHC1 (EF-hand domain containing 1)
- DHRS4L1 (dehydrogenase/reductase 4 like 1 (pseudogene))
- PPFIBP2 (PPFIB scaffold protein 2)
- PCLAF (PCNA clamp associated factor)
- SYT13 (synaptotagmin 13)
- BLOC1S4 (biogenesis of lysosomal organelles complex 1 subunit 4)
- FGF14 (fibroblast growth factor 14)
- GPRC5B (G protein-coupled receptor class C group 5 member B)
